Organism: Saccharomyces cerevisiae S288C
Source: Alliance of Genome Resources disease annotations
Evidence codes: IEA electronic annotation

Associated genes (2):
- MRX20 (Mrx20p): implicated via orthology, IEA based on SLC25A1 (Hsa)
- CTP1 (Ctp1p): implicated via orthology, IEA based on SLC25A1 (Hsa)

Further genes annotated to more specific terms (5):
- DLD2 (D-lactate dehydrogenase)
- DLD3 (D-lactate dehydrogenase)
- IDP1 (isocitrate dehydrogenase (NADP(+)) IDP1)
- IDP2 (isocitrate dehydrogenase (NADP(+)) IDP2)
- IDP3 (isocitrate dehydrogenase (NADP(+)) IDP3)

Disease: 2-hydroxyglutaric aciduria
An amino acid metabolic disorder that is an autosomal recessive neurometabolic disorder characterized by the significant elevation of urinary levels of hydroxyglutaric acid causing progressive brain damage.
Identifier: DOID:0050573
Synonyms: 2-Hga; 2-hydroxyglutaricaciduria
Parent terms: is a Metabolic Brain Diseases, Inborn; is a amino acid metabolic disorder
Child terms with annotated genes: D-2-hydroxyglutaric aciduria (5); combined D-2- and L-2-hydroxyglutaric aciduria (2)
